# PMC6405761-41598 2019 39473 MOESM4 ESM.xlsx-Common U251 And U87 N5 DOWN-257 Common Elements In U251 N5 Down And U87 N5 Down

Organism: Homo sapiens
Source: Enrichr library Rummagene signatures
Set type: gene sets mined from supplementary tables of open-access papers
Resource: https://rummagene.com/

Labelled down (213):
NTN1, PLEKHG1, RTL3, PTPRG, SVIL, NKX2-1, JCAD, CAVIN3, TRIM2, SFN, ROR1, GDF6, EPHA5, SHC4, RGCC, SORBS2, SNAP25, SLC1A3, EZR, LAMA1, LMO4, NKAIN3, CCDC3, SIRPB1, IQGAP2,
ARHGEF6, GAREM2, ARHGAP22, IRX1, IL17RD, PI15, HHIPL2, ZNF423, CNTN1, PLCE1, EMILIN2, HOPX, PGM5, TRIM9, CELSR1, PDZRN3, PDE1C, TPM1, SFRP4, COL12A1, CCL2, GFAP, HS6ST2, XKR4, NTRK2,
PHLDA1, COL14A1, TACR1, HAS3, GFRA1, HS3ST3A1, DLL1, MMP3, MFSD2A, ERFE, DNM3, PALLD, COL2A1, FABP7, CD70, GJC1, AGPS, DACT1, FHDC1, RGMA, SPOCK1, TGM4, TOX3, SLC2A8, PPP1R14C,
SOWAHD, AUTS2, WNT3, CPA6, CXCL14, TSHR, KCTD4, AFF2, SAMD4A, AMPH, HPD, FOXC1, CYP24A1, SH2D6, ZNF395, TRIM62, GRIP1, INHBE, DRAXIN, SOCS2, GPC4, PBX3, FHL2, CXCR4, SEMA7A,
IRX5, PDGFRA, PRICKLE1, HSPA12A, RAB39B, ESPNL, SALL3, NEXN, FGF13, IL17D, GSX2, CADPS, POPDC3, IL6R, SFRP1, VSTM2L, RGS20, SEMA5B, PXDN, AZIN2, MYLK, UNC5C, AMBP, CMTM8, NPAS2,
IRX3, FILIP1L, STXBP6, NLGN4X, GRIN2A, MMP24, POPDC1, BHLHE41, CHRNA9, TGFBI, HS3ST3B1, SDC2, F2R, ZNF536, BDNF, PLXNA4, PKIB, KHDRBS3, VSNL1, DAPK1, AIF1L, STAC, MEST, VAV3, GALNT17,
ITGB4, KANK4, PLCB1, PDIA5, SH3RF2, DCBLD2, MOXD1, CACHD1, RBM24, THSD1, ACKR3, IL11, KRT5, SIRPA, SYTL2, IRX4, SPAG17, MALT1, PRDM16, PRRX1, NFIB, TENM4, GATA3, CPA4, EFEMP1,
SLC16A14, COL11A1, CACNG4, ANKRD1, CSMD2, SOX21, PTGER2, SULF2, MSI1, NLGN4Y, EBF1, TLN2, PAX7, SIRPG, PCOLCE2, TSHZ1, APPL1, SYTL5, AOAH, ILDR2, SLCO5A1, CDH3, NRXN3, FGFR2, TNFRSF19,
TNIK, ROS1, DCLK1, CNN1, ENC1, FGFR3, ATP8B1, KCNH1, HMGA2, MARCHF10, TEX15, UST, TMTC1

Study: PMC6405761
